# Angioedema

Organism: Homo sapiens
Source: Harmonizome dataset DisGeNET Gene-Disease Associations
Set type: disease
Association: gene-disease associations curated from genetic association studies
Measurement: genetic association by data aggregation from genome-wide association and other genetic association studies

condition similar to urticarai but with swelling occuring in a lower layer of the dermis as well as in the subcutis (Experimental Factor Ontology, EFO_0005532)

Genes (50):
A2M, ABCB6, ABO, ACE, ADM, AHSG, ALB, ANGPT1, ARLN, BDKRB2, C1S, C2, C4B, CPQ, CRP, CSHL1, F12, F3, GRK6, HSP90AA1, IL17A, IL23A, INA, KLKB1, KNG1,
MASP2, MBL2, NHS, NR3C1, PLAT, PLG, POMC, RBPJ, REN, RO60, SERPINA4, SERPINB2, SERPINF1, SERPINF2, SERPING1, SMPX, SMUG1, SPINK6, SSB, TFPI, TGFB3, TGM2, TNF, TRIM21, VCAM1

Link: https://www.disgenet.org/browser/0/1/0/C0019243
